renal tubule morphogenesis (GO:0061333)
Rattus norvegicus, miEAA, GO Annotations indirect mature

microRNAs (1):
- rno-miR-29b-3p
